Organism: Homo sapiens
Source: Enrichr library Rummagene transcription factors
Set type: gene sets mined from supplementary tables of open-access papers
Resource: https://rummagene.com/

Genes (14):
CENPE, CENPW, CKAP2L, CKS1B, CLSPN, DLGAP5, E2F8, ESCO2, GINS1, KIF14, RUMY1, RUMY2, RUMY3, RUMY4

Set: PMC8638425-13046 2021 2185 MOESM3 ESM.docx-0-CENPA CENPA
Study: PMC8638425
